# Bartter Disease

Organism: Homo sapiens
Source: Harmonizome dataset DisGeNET Gene-Disease Associations
Set type: disease
Association: gene-disease associations curated from genetic association studies
Measurement: genetic association by data aggregation from genome-wide association and other genetic association studies

Genes (46):
CYP11B1, SLC12A1, GH1, ESPN, SSTR4, MAGED2, TRIP13, DCT, CYP17A1, SCNN1B, SHBG, CLCN5, ARHGEF25, HPS1, SLC12A3, BRS3, CLCNKA, FGL1, DBP, ADRA2B, BSND, HSD11B2, EDNRA, KCNJ1, KCNJ10,
GPR42, LPAR2, CLCNKB, CCHCR1, CASR, SLC12A2, PTGS2, PTH, AP3B1, SLC26A3, REN, EPHA3, SELENBP1, ACKR3, PPP1R12A, CLC, AGT, CXCR6, AGTR1, GJB2, ADRA1A

Link: https://www.disgenet.org/browser/0/1/0/C0004775
